# midbrain interneuron

Organism: Danio rerio
Source: Alliance of Genome Resources curated wild-type expression
Aspect: zebrafish anatomy

CNS interneurons located in the midbrain.

Genes expressed here (1):
- pvalb7 (parvalbumin 7): (Larval:Day 6, immunohistochemistry) PMID:29861134

Identifier: ZFA:0005210
Parent terms: is a CNS interneuron
